gcvB iModulon
Escherichia coli K-12 MG1655, iModulonDB, dataset precise1k

Regulator: gcvB
Function: Amino acid transport
Category: Uncharacterized
Overlap with the known regulon: precision 18%, recall 25%
Method: independent component analysis of an RNA expression compendium
Expression variance explained: 0.56%

Member genes:
- yehA (b2108): putative fimbrial adhesin YehA [Cell motility]
- yafU (b0218): putative inner membrane protein [Function unknown]
- yagL (b0278): CP4-6 prophage; resolvase-like catalytic domain-containing protein YagL [Replication, recombination and repair]
- yagM (b0279): protein YagM
- ecpR (b0294): DNA-binding transcriptional dual regulator MatA [Transcription]
- yahL (b0326): uncharacterized protein YahL
- ybbC (b0498): PF15631 family protein YbbC [Function unknown]
- ylbH (b0499): putative RHS domain-containing protein YlbH [Cell wall/membrane/envelope biogenesis]
- ybbD (b0501): putative uncharacterized protein YbbD
- ybcK (b0544): DLP12 prophage; putative recombinase [Replication, recombination and repair]
- ybcV (b0558): DLP12 prophage; protein YbcV [Amino acid transport and metabolism]
- ybdO (b0603): putative LysR family DNA-binding transcriptional regulator YbdO [Transcription]
- chiQ (b0682): lipoprotein ChiQ [Cell wall/membrane/envelope biogenesis]
- ybfB (b0702): uncharacterized protein YbfB
- yccE (b1001): uncharacterized protein YccE
- iraM (b1160): anti-adaptor protein IraM, inhibitor of sigma(S) proteolysis [Transcription]
- ycgX (b1161): uncharacterized protein YcgX [Function unknown]
- ycgY (b1196): uncharacterized protein YcgY
- ynaI (b1330): small conductance mechanosensitive channel YnaI [Cell wall/membrane/envelope biogenesis]
- rcbA (b1347): Rac prophage; double-strand break reduction protein [Translation, ribosomal structure and biogenesis]
- kilR (b1352): Rac prophage; inhibitor of FtsZ, killing protein [Function unknown]
- ydcD (b1457): uncharacterized protein YdcD
- yncI (b1459): putative transposase YncI [Replication, recombination and repair]
- yddJ (b1470): pseudo
- yddK (b1471): leucine-rich repeat domain-containing protein YddK
- yneK (b1527): protein YneK
- ynfN (b1551): Qin prophage; protein YnfN
- ydjO (b1730): protein YdjO
- torY (b1873): cytochrome c quinol dehydrogenase TorY [Energy production and conversion]
- elaD (b2269): protease ElaD [Post-translational modification, protein turnover,and chaperones]
- yfdF (b2345): protein YfdF
- yfjI (b2625): CP4-57 prophage; protein YfjI [Function unknown]
- yfjJ (b2626): CP4-57 prophage; protein YfjJ [Function unknown]
- ypjB (b2649): DUF5508 domain-containing protein YpjB
- ypjC (b2650): DUF5507 domain-containing protein YpjC
- yqeJ (b2848): protein YqeJ
- yqeK (b2849): protein YqeK
- ygeF (b2850): protein YgeF
- ygeG (b2851): TPR repeat-containing putative chaperone YgeG [Function unknown]
- ygeH (b2852): putative transcriptional regulator YgeH [Transcription]
- ygeK (b2855): pseudo
- ygeL (b2856): pseudo
- ygeN (b2858): putative type III secretion system protein
- yhaB (b3120): protein YhaB
- yhaC (b3121): uncharacterized protein YhaC
- yhhZ (b3442): putative endonuclease YhhZ [Function unknown]
- yrhA (b3443): pseudo
- yhhH (b3483): PF15631 family protein YhhH [Function unknown]
- yhiJ (b3488): DUF4049 domain-containing protein YhiJ [Function unknown]
- yhiS (b3504): putative uncharacterized protein YhiS
- yibG (b3596): tetratricopeptide-like domain-containing protein YibG [Function unknown]
- bglG (b3723): transcriptional antiterminator BglG [Transcription]
- yigF (b3817): DUF2628 domain-containing protein YigF [Function unknown]
- yigG (b3818): inner membrane protein
- yiiE (b3889): putative DNA-binding transcriptional regulator YiiE
- arpA (b4017): regulator of acetyl CoA synthetase [Function unknown]
- yjbI (b4038): pentapeptide repeats-containing protein YjbI [Function unknown]
- yjbL (b4047): uncharacterized protein YjbL
- yjbM (b4048): uncharacterized protein YjbM [Function unknown]
- yjcF (b4066): pentapeptide repeat-containing protein YjcF [Function unknown]
- ytfI (b4215): protein YtfI
- yzfA (b4223): putative YjfA
- yjgN (b4257): conserved inner membrane protein YjgN [Function unknown]
- ygaQ (b4462): putative uncharacterized protein YgaQ [Carbohydrate transport and metabolism]
- yedN (b4495): putative type III secreted effector, N-terminal fragment [Function unknown]
- yeeL (b4497): putative glycosyltransferase, N-terminal fragment [Cell wall/membrane/envelope biogenesis]
- ybfQ (b4514): inactive transposase YbfQ [Replication, recombination and repair]
- yniD (b4535): uncharacterized protein YniD
- ykfM (b4586): uncharacterized protein YkfM
- yrhD (b4612): uncharacterized protein YrhD
- yibV (b4615): PF15596 family protein YibV [Function unknown]
- yjbS (b4621): uncharacterized protein YjbS
- yibS (b4650): pseudo
- yhiL (b4660): putative uncharacterized protein YhiL [Function unknown]
- ylcJ (b4733): protein YlcJ
- yncO (b4745): protein YncO
